PMC6308911-mmc1.xlsx-ENCODE IR IGH NGH-Unnamed 41 INSR
Homo sapiens, Enrichr library Rummagene kinases

Study: PMC6308911
Set type: gene sets mined from supplementary tables of open-access papers
Resource: https://rummagene.com/

Genes (23):
AKAP9, APOB, AR, BCL2L1, CD302, COL7A1, CRISPLD2, DNASE1L1, EEF1A2, ELMO1, FAM171A2, FRAS1, GABRE, GLIS1, MICALL1, NTN4, PDE3A, RGCC, SLC24A3, SLCO4C1, SMPDL3A, SPATA13, TBC1D1
